# All-trans-retinoic acid (ATRA)

Organism: Homo sapiens
Source: miEAA, SM2miR mature

microRNAs (22):
hsa-let-7d-5p hsa-miR-15b-5p hsa-miR-21-5p hsa-miR-16-5p hsa-miR-363-5p hsa-miR-15a-5p hsa-let-7c-5p hsa-miR-107 hsa-miR-145-5p hsa-miR-612 hsa-miR-494-3p hsa-miR-181a-5p hsa-let-7a-5p hsa-miR-342-3p hsa-miR-200b-3p hsa-miR-181b-5p hsa-miR-22-3p hsa-miR-200c-3p hsa-miR-200a-3p hsa-miR-10a-5p hsa-miR-223-3p hsa-miR-663a
